Organism: Homo sapiens
Source: Gene Ontology annotations
Aspect: biological process
Evidence codes: IEA electronic annotation; ISS sequence or structural similarity; TAS traceable author statement

Genes annotated directly (4):
- WNK1 (WNK lysine deficient protein kinase 1): involved in, IEA; ISS (occurs in T cell) PMID:27400149
- FUT7 (fucosyltransferase 7): involved in, ISS
- FUT4 (fucosyltransferase 4): involved in, ISS; IEA
- CCR7 (C-C motif chemokine receptor 7): involved in, TAS PMID:18379575

GO term: lymphocyte migration into lymph node
The movement of a lymphocyte within the lymphatic system into a lymph node, and its subsequent positioning within defined functional compartments such as sites of cell activation by antigen.
Identifier: GO:0097022
Synonyms: lymphocyte homing
Parent terms: is a lymphocyte migration into lymphoid organs
